Organism: Caenorhabditis elegans
Source: WormEnrichr library RNAi Phenotypes WormBase 2018
Set type: genes associated with a phenotype

Genes (15):
fbf-1, fbf-2, fem-3, fog-1, fog-2, fog-3, gld-3, laf-1, lin-45, mpk-1, oops-1, rpn-10, ufd-2, vbh-1, vps-33.2

Gene list: feminization of germline WBPhenotype:0000682
